Transcription factor: TIGD5 (tigger transposable element derived 5)
Species: Homo sapiens
Database: ChEA3 tissue library, fibroblast
Content: genes co-expressed with the factor in samples of this tissue

Co-expressed genes (300):
RBM17P4 RP1-69E11.3 RP11-727A23.8 RAP1BP2 SDHDP2 PIRT MAP4K2 GNB3 RP1-21O18.3 SELENOO NEFH SPRN SLC25A35 VPS4A NEK3 CFHR4 RP11-762H8.2 ABHD17A NEFHP1 ZRANB1 ZNF197 INA C2CD3 C8orf82 KREMEN1
ZNF205 RP11-480I12.2 IRF2BP1 SLC66A2 PCDHA13 CARS2 ZNF777 ZNF316 AC024082.4 ARMC5 KRT18P52 TTC21A HIC1 AGAP3 TBC1D10B DDX51 ZNF787 DVL1 LEMD2 LSG1 MACO1 STK11 PWWP2B HMGN2P40 GTPBP6
LRP3 FZR1 PELI3 DDX54 RPUSD1 ZNF646 RP11-578O24.2 RABL6 SYF2P1 ALKBH7 DMWD RP11-730B22.1 PPP1R37 CENPB TSC2 MAPK1 LYG1 SBF1 SENP3 MEPCE BRME1 CAPN15 SDC1 HABP4 MZT2B
IER5L MBD3 UBXN6 MUS81 HSPD1P6 SIGLEC16 RNF40 RNF187 RALY SIN3B PKN1 MEX3D SSBP4 CBARP EPN1 CBX4 PPP1R9B ATP5PDP4 CACTIN LRFN4 THAP4 METRNL PPP1R14B TXLNGY EVI5L
VPS51 PITPNM1 ACAD10 GNA11 P3H3 CCDC85B PACS2 RPL23AP23 SLX9 LDHAP2 AC008850.3 ZFPM1 KIF7 ZNF90P1 ESRRA PGAP6 PLEKHH3 CTU1 TRIM11 TAOK2 CTBP1 MGAT1 EVA1B WRNIP1 ZFTRAF1
FKBP8 USF2 CTD-2200P10.1 MIB2 TSR3 ST3GAL2 HOMER3 SLC35G5 FLYWCH1 MAP2K2 GPSM1 SLC4A2 TRIR ZNF800 PHRF1 MAP3K10 OGFR RADIL CCM2 MSH5 TMEM250 PLEKHM1 FBXW5 TRAPPC12 MICALL1
CC2D1B SLC12A9 CCDC74BP1 NFIC GFER BRF1 CLCN7 AC243687.1 SLC2A4RG DAPK3 TLE5 HHIPL1 GRK6 CD2BP2 TRIOBP RP11-64K10.1 SAP30L ZBTB22 NFKBIL1 AMFR AP5Z1 AP5B1 BCAR1 RP11-195C7.2 OTUD5
DGCR6 RETREG2 MED22 MLLT6 MYO18A DEXI ZNF358 TUBGCP2 CD72 ANKRD9 CDC34 RP11-571F15.2 TAF10 RRP1 AP3D1 YIPF2 ZBTB7B SLC25A3P2 CRK MARK4 GIPC1 CTDP1 CORO1B KLF16 CACNB3
CCDC106 DNAJC5 ZBTB7A LONP1 CTB-50L17.10 NTN3 NELFB RPTOR C19orf25 DBNL PLEKHO1 PRAMEF19 ZBTB40 SH3GL1 BRI3 EEF1D GAK RRP7A SLC16A3 ARFRP1 PSD PNPLA6 VPS18 SCRIB ZNF653
ZNF865 PFKL RAB11FIP1P1 PNPLA2 PPIAP7 CIAO1 TOLLIP MORN1 RP11-820K3.3 PKD1 SRD5A1 ZNF764 PUF60 SCAF1 GRK2 RXRA METRN ZNF282 FAM219A KCNJ11 CPTP RPL4P6 PACSIN3 FAM174C KLHL21
RPL21P122 PCM1 MAVS RHOBTB2 YPEL1 FBXL19 LMNA NCLN MAP7D1 CDK19 REXO1 RPS3AP1 KRT126P ZNF276 CSNK1G2 INTS1 AP2A2 TADA2B ORAI2 PLEKHM2 TMEM44 NR2F6 STOML1 FAM171A2 RPL23AP72
RMND5B PLA2G6 PIAS4 WDR81 ECI1 STRN4 MED16 GNL1 SPG7 LRFN3 AGPAT3 RBM15B ADAMTS13 E4F1 UPB1 GAL3ST1 TMEM115 SCAMP4 RAB11FIP3 P3H4 ZNF101 NSUN5 HDAC6 DHX30 FOXK2
